Ceroid lipofuscinosis neuronal 5
Homo sapiens, Enrichr library Rare Diseases AutoRIF Gene Lists

Set type: genes associated with a disease
Resource: https://amp.pharm.mssm.edu/geneshot/

Genes (139):
ACP2, AFM, AGA, AIF1, AKT1, ANXA2, APP, ARC, ARF1, ARHGAP21, ARSG, ATP13A2, BAD, BAX, BTG2, C2, CA1, CA2, CA3, CA4, CASP1, CASP3, CASP6, CASP8, CASP9,
CAV2, CCN1, CD4, CD68, CDC42, CEL, CERS1, CERS2, CERS6, CHMP1A, CHRNA4, CHRNA7, CISD2, CLC, CLCN3, CLCN7, CLN3, CLN5, CLN6, CLN8, CLNK, CNTF, COMT, CTSD, CTSF,
DAP, DEGS2, DNAJC5, DNMT1, EPM2A, ERG, F2, FA2H, FAS, FGG, FOS, GALE, GEM, GFAP, GM2A, GPI, GRN, H2AZ1, H3-3A, HES5, HEXA, HEXB, HP, HPR, HRAS,
IGF2R, IL1RN, INS, KCNQ2, KCNQ3, KIT, KY, LGALS1, M6PR, MARCO, MARS1, MECP2, MFSD8, MITF, MTOR, NES, NODAL, NR2E3, NR4A1, NUCLEOLIN, OSTM1, PDE6B, PGD, PLA2G6, PLTP,
POLE, POMC, PPT1, PRCC, PRDM8, PRKN, PRPH, PSAP, RD3, REN, RILP, ROCK2, RPE, SCN1B, SETX, SIRT2, SLC22A12, SLC2A9, SMN1, SMN2, SMPD1, SOCS3, SPG11, SPG7, SPN,
TERT, TLE5, TOX, TPP1, TRIO, TRPM1, TUB, TYR, UBR4, UGT8, VIM, VIT, WFS1, ZFYVE26
